# transmembrane signaling receptor activity (GO:0004888)

Organism: Mus musculus
Source: miEAA, GO Annotations indirect mature

microRNAs (120):
- mmu-miR-105
- mmu-miR-1187
- mmu-miR-1193-3p
- mmu-miR-1194
- mmu-miR-1198-5p
- mmu-miR-125a-5p
- mmu-miR-125b-5p
- mmu-miR-126a-5p
- mmu-miR-127-3p
- mmu-miR-128-3p
- mmu-miR-129-1-3p
- mmu-miR-129-2-3p
- mmu-miR-129-5p
- mmu-miR-136-5p
- mmu-miR-139-5p
- mmu-miR-142a-3p
- mmu-miR-146a-3p
- mmu-miR-146a-5p
- mmu-miR-146b-5p
- mmu-miR-148a-3p
- mmu-miR-149-5p
- mmu-miR-150-5p
- mmu-miR-17-5p
- mmu-miR-181a-5p
- mmu-miR-1896
- mmu-miR-1903
- mmu-miR-1953
- mmu-miR-1958
- mmu-miR-207
- mmu-miR-22-3p
- mmu-miR-223-3p
- mmu-miR-24-3p
- mmu-miR-26a-5p
- mmu-miR-27a-3p
- mmu-miR-27b-3p
- mmu-miR-291a-3p
- mmu-miR-291a-5p
- mmu-miR-291b-5p
- mmu-miR-292b-5p
- mmu-miR-294-3p
- mmu-miR-294-5p
- mmu-miR-295-3p
- mmu-miR-297a-5p
- mmu-miR-297b-5p
- mmu-miR-297c-5p
- mmu-miR-301b-3p
- mmu-miR-302a-3p
- mmu-miR-302b-3p
- mmu-miR-302d-3p
- mmu-miR-3064-5p
- mmu-miR-3065-5p
- mmu-miR-3067-5p
- mmu-miR-3076-5p
- mmu-miR-3085-3p
- mmu-miR-3087-3p
- mmu-miR-3088-3p
- mmu-miR-30a-5p
- mmu-miR-30b-5p
- mmu-miR-30c-5p
- mmu-miR-30d-5p
- mmu-miR-30e-5p
- mmu-miR-3102-3p
- mmu-miR-3106-5p
- mmu-miR-3110-5p
- mmu-miR-3113-5p
- mmu-miR-324-3p
- mmu-miR-329-3p
- mmu-miR-340-5p
- mmu-miR-342-3p
- mmu-miR-3470a
- mmu-miR-3470b
- mmu-miR-3471
- mmu-miR-34a-3p
- mmu-miR-34a-5p
- mmu-miR-34b-5p
- mmu-miR-34c-5p
- mmu-miR-351-5p
- mmu-miR-362-3p
- mmu-miR-377-3p
- mmu-miR-380-3p
- mmu-miR-384-5p
- mmu-miR-425-5p
- mmu-miR-433-3p
- mmu-miR-466a-5p
- mmu-miR-466d-5p
- mmu-miR-466e-5p
- mmu-miR-466f-3p
- mmu-miR-466g
- mmu-miR-466i-3p
- mmu-miR-466i-5p
- mmu-miR-466k
- mmu-miR-466l-5p
- mmu-miR-466m-3p
- mmu-miR-466o-3p
- mmu-miR-466p-5p
- mmu-miR-466q
- mmu-miR-467f
- mmu-miR-471-3p
- mmu-miR-501-5p
- mmu-miR-5101
- mmu-miR-511-3p
- mmu-miR-5125
- mmu-miR-5127
- mmu-miR-541-5p
- mmu-miR-542-3p
- mmu-miR-546
- mmu-miR-582-3p
- mmu-miR-592-5p
- mmu-miR-653-5p
- mmu-miR-669c-3p
- mmu-miR-669n
- mmu-miR-692
- mmu-miR-705
- mmu-miR-712-5p
- mmu-miR-713
- mmu-miR-743a-3p
- mmu-miR-743b-3p
- mmu-miR-758-3p
- mmu-miR-7b-5p
- mmu-miR-9-5p
